Organism: Homo sapiens
Source: miEAA, miRTarBase mature

microRNAs (3):
- hsa-miR-122-5p
- hsa-miR-335-5p
- hsa-miR-375-3p

microRNA set: BATF2
